abnormal morphology of forearm bone
Homo sapiens, Harmonizome dataset HPO Gene-Disease Associations

Link: http://compbio.charite.de/hpoweb/showterm?id=HP:0040073
Set type: phenotype
Association: gene-phenotype associations by mapping disease genes to disease phenotypes
Measurement: association by data aggregation

Genes (35):
- B2M (beta-2-microglobulin)
- B3GALT6 (beta-1,3-galactosyltransferase 6)
- BMPR1B (bone morphogenetic protein receptor type 1B)
- CHD7 (chromodomain helicase DNA binding protein 7)
- CHST3 (carbohydrate sulfotransferase 3)
- COL11A1 (collagen type XI alpha 1 chain)
- COL2A1 (collagen type II alpha 1 chain)
- DHODH (dihydroorotate dehydrogenase (quinone))
- DYNC2H1 (dynein cytoplasmic 2 heavy chain 1)
- FGF10 (fibroblast growth factor 10)
- FGFR2 (fibroblast growth factor receptor 2)
- FGFR3 (fibroblast growth factor receptor 3)
- FLNA (filamin A)
- FLNB (filamin B)
- GDF5 (growth differentiation factor 5)
- HOXA11 (homeobox A11)
- IHH (Indian hedgehog signaling molecule)
- JAG1 (jagged canonical Notch ligand 1)
- LRP4 (LDL receptor related protein 4)
- MMP13 (matrix metallopeptidase 13)
- NPR2 (natriuretic peptide receptor 2)
- P3H1 (prolyl 3-hydroxylase 1)
- PCNT (pericentrin)
- PIGT (phosphatidylinositol glycan anchor biosynthesis class T)
- POR (cytochrome p450 oxidoreductase)
- RAB3GAP2 (RAB3 GTPase activating non-catalytic protein subunit 2)
- RECQL4 (RecQ like helicase 4)
- RPL26 (ribosomal protein L26)
- SALL4 (spalt like transcription factor 4)
- SCARF2 (scavenger receptor class F member 2)
- SEMA3E (semaphorin 3E)
- SHOX (SHOX homeobox)
- TBX3 (T-box transcription factor 3)
- WNT7A (Wnt family member 7A)
- ZBTB16 (zinc finger and BTB domain containing 16)
